Kinome_1306
Homo sapiens, DSigDB

Evidence: kinase inhibitor profiling, Roche panel

Targets (1):
- PLK1 (polo like kinase 1): Ki 12.5893 nM
